Organism: Homo sapiens
Source: Enrichr library UK Biobank GWAS v1
Set type: genes mapped to variants associated with a trait
Resource: https://www.ukbiobank.ac.uk/tag/gwas/

Genes (16):
- PLCL2 (phospholipase C like 2)
- NEGR1 (neuronal growth regulator 1)
- COX7C (cytochrome c oxidase subunit 7C)
- VCX (variable charge X-linked)
- CAMKMT (calmodulin-lysine N-methyltransferase)
- MMS22L (MMS22 like, DNA repair protein)
- TSNARE1 (t-SNARE domain containing 1)
- WSCD2 (WSC domain sialate O sulfotransferase 2)
- BABAM2 (BRISC and BRCA1 A complex member 2)
- TSGA10 (testis specific 10)
- ZSWIM6 (zinc finger SWIM-type containing 6)
- ICA1 (islet cell autoantigen 1)
- ST3GAL3 (ST3 beta-galactoside alpha-2,3-sialyltransferase 3)
- SSR1 (signal sequence receptor subunit 1)
- MEF2C (myocyte enhancer factor 2C)
- REV1 (REV1 DNA directed polymerase)

Gene set: O levels/GCSEs/equivalent 6138 3
